Disease: pseudohypoparathyroidism type 1B
Species: Rattus norvegicus
Database: Alliance of Genome Resources disease annotations
Description: A pseudohypoparathyroidism characterized by isolated renal parathyroid hormone (PTH) resistance resulting in hypocalcemia, hyperphosphatemia and elevated PTH levels that has material basis in mutations that alter the methylation pattern of GNAS on 20q13.32. Mutations in GNAS, GNAS-AS1, and STX16 have been shown to alter the methylation pattern of GNAS.
Identifier: DOID:0080222
Synonyms: PHD1b; PHD Ib; PHP1B; PHP IB; pseudohypoparathyroidism type IB
Parent terms: is a pseudohypoparathyroidism
Evidence codes: IEA electronic annotation

Associated genes (2):
- Stx16 (syntaxin 16): implicated via orthology, IEA based on STX16 (Hsa)
- Gnas (GNAS complex locus): implicated via orthology, IEA based on GNAS (Hsa)
